SNU-175
Homo sapiens, Harmonizome dataset Sanger Dependency Map Cancer Cell Line Proteomics

cell line derived from Colorectal Carcinoma Metastasis (Cell Model Passports, SIDM00216)

Link: https://cellmodelpassports.sanger.ac.uk/passports/SIDM00216
Set type: cell line
Association: gene-cell line associations by differential expression of genes across cell lines
Measurement: protein expression by mass spectrometry

Higher abundance (100):
TJP3 NUDT16 AP1M1 GNG8 PPP1R21 PPP1R10 RYR1 TPMT ACADL PPIL3 LGALS3 MZT2A GPKOW KRT16 DENND5B FOXP1 MIX23 NOB1 SIM2 RREB1 STUB1 CHEK1 TMEM70 HMOX1 GSKIP
GMDS CNNM4 ITGA1 TRIT1 KRT10 PER3 OAS2 RPAIN KLC2 GSR SRI LOC100421947 EIF4ENIF1 PSMB6 PSMC6 S100P SLC12A2 CAPN1 POP7 CEP55 STARD7 OSTC IVNS1ABP SLC27A1 WDR27
GNPNAT1 GFPT1 IDH1 POLR1B HMBS CEP170B ABHD11 APBB1 MRFAP1 MED4 PSMB7 AGR2 COG7 MORF4L1 LARP7 ARIH1 RBM47 CTPS2 LINC00919 FOXK1 SERPINB6 PCBD1 ALPK3 APOL4 POF1B
PTPRK PDXDC1 PMM2 MORF4L2 PLCB3 LRRC34 TRMT1L TRIP10 RPP25L FABP5 SEC16A WWP2 PRRC1 KIF5C POLR2L HSCB TCEA3 IMPDH1 ME1 MUC5AC ATP8B1 DHPS MTOR SERPINB5 PLBD1

Lower abundance (98):
- MED15 (mediator complex subunit 15)
- TMED2 (transmembrane p24 trafficking protein 2)
- KIFAP3 (kinesin associated protein 3)
- TECR (trans-2,3-enoyl-CoA reductase)
- PSAP (prosaposin)
- TOMM22 (translocase of outer mitochondrial membrane 22)
- RBM15 (RNA binding motif protein 15)
- HS2ST1 (heparan sulfate 2-O-sulfotransferase 1)
- MTDH (metadherin)
- MAN2A2 (mannosidase alpha class 2A member 2)
- XRN2 (5'-3' exoribonuclease 2)
- RCN1 (reticulocalbin 1)
- BCAS2 (BCAS2 pre-mRNA processing factor)
- CLPTM1L (CLPTM1 like)
- MGLL (monoglyceride lipase)
- ELP3 (elongator acetyltransferase complex subunit 3)
- SURF1 (SURF1 cytochrome c oxidase assembly factor)
- PPP1R12C (protein phosphatase 1 regulatory subunit 12C)
- HNRNPA3 (heterogeneous nuclear ribonucleoprotein A3)
- PPM1B (protein phosphatase, Mg2+/Mn2+ dependent 1B)
- ALAD (aminolevulinate dehydratase)
- LYRM2 (LYR motif containing 2)
- DHX9 (DExH-box helicase 9)
- CYFIP1 (cytoplasmic FMR1 interacting protein 1)
- MAPKAPK2 (MAPK activated protein kinase 2)
- GPATCH3 (G-patch domain containing 3)
- OAT (ornithine aminotransferase)
- SELENBP1 (selenium binding protein 1)
- KIF16B (kinesin family member 16B)
- FASTKD2 (FASTK mitochondrial RNA regulator 2)
- CLTCL1 (clathrin heavy chain like 1)
- PHPT1 (phosphohistidine phosphatase 1)
- GAA (alpha glucosidase)
- TIMM23 (translocase of inner mitochondrial membrane 23)
- SPG7 (SPG7 matrix AAA peptidase subunit, paraplegin)
- RAP1A (RAP1A, member of RAS oncogene family)
- REPS1 (RALBP1 associated Eps domain containing 1)
- UNC119B (unc-119 lipid binding chaperone B)
- MDC1 (mediator of DNA damage checkpoint 1)
- CCSER2 (coiled-coil serine rich protein 2)
- GLRX (glutaredoxin)
- PCBP4 (poly(rC) binding protein 4)
- ALDH16A1 (aldehyde dehydrogenase 16 family member A1)
- COL1A1 (collagen type I alpha 1 chain)
- MLLT1 (MLLT1 super elongation complex subunit)
- LMF2 (lipase maturation factor 2)
- GNAI2 (G protein subunit alpha i2)
- TDRD3 (tudor domain containing 3)
- MCAT (malonyl-CoA-acyl carrier protein transacylase)
- MLH1 (mutL homolog 1)
- MRM1 (mitochondrial rRNA methyltransferase 1)
- ATP1B3 (ATPase Na+/K+ transporting subunit beta 3)
- RAB3GAP2 (RAB3 GTPase activating non-catalytic protein subunit 2)
- LOC105375357
- RBM10 (RNA binding motif protein 10)
- RFC5 (replication factor C subunit 5)
- STX16 (syntaxin 16)
- ARL8B (ARF like GTPase 8B)
- OPA1 (OPA1 mitochondrial dynamin like GTPase)
- NR1I3 (nuclear receptor subfamily 1 group I member 3)
- KANK2 (KN motif and ankyrin repeat domains 2)
- SEC63 (SEC63 protein translocation regulator)
- C15orf40 (chromosome 15 open reading frame 40)
- MPHOSPH8 (M-phase phosphoprotein 8)
- SFT2D2 (SFT2 domain containing 2)
- CYB5R3 (cytochrome b5 reductase 3)
- VAMP7 (vesicle associated membrane protein 7)
- PACSIN3 (protein kinase C and casein kinase substrate in neurons 3)
- NUP37 (nucleoporin 37)
- POMT2 (protein O-mannosyltransferase 2)
- RBM12B (RNA binding motif protein 12B)
- THOC2 (THO complex subunit 2)
- ALG5 (ALG5 dolichyl-phosphate beta-glucosyltransferase)
- ARL6IP1 (ARL6 interacting reticulophagy regulator 1)
- FRYL (FRY like transcription coactivator)
- UBQLN4 (ubiquilin 4)
- HNRNPUL1 (heterogeneous nuclear ribonucleoprotein U like 1)
- ACACA (acetyl-CoA carboxylase alpha)
- DARS2 (aspartyl-tRNA synthetase 2, mitochondrial)
- AURKAIP1 (aurora kinase A interacting protein 1)
- LAMTOR4 (late endosomal/lysosomal adaptor, MAPK and MTOR activator 4)
- NYX (nyctalopin)
- CBX5 (chromobox 5)
- NUP210 (nucleoporin 210)
- LYRM4 (LYR motif containing 4)
- KPNA4 (karyopherin subunit alpha 4)
- ERCC2 (ERCC excision repair 2, TFIIH core complex helicase subunit)
- CASK (calcium/calmodulin dependent serine protein kinase)
- DDX51 (DEAD-box helicase 51)
- RBM4 (RNA binding motif protein 4)
- GNAS (GNAS complex locus)
- EVPL (envoplakin)
- TMEM109 (transmembrane protein 109)
- KBTBD11 (kelch repeat and BTB domain containing 11)
- ADPGK (ADP dependent glucokinase)
- ABHD12 (abhydrolase domain containing 12, lysophospholipase)
- GNB1 (G protein subunit beta 1)
- RRAS (RAS related)
